Compound: NICORANDIL
Species: Homo sapiens
Database: DSigDB
Evidence: ChEMBL activity

Targets (2):
- CYP2C9 (cytochrome P450 family 2 subfamily C member 9): AC50 1995.26 nM; Potency 1995.3 nM
- CYP2C19 (cytochrome P450 family 2 subfamily C member 19): Potency 3981.1 nM; AC50 3981.07 nM
